# MGE_252, allen brain

Organism: Homo sapiens
Source: Human Reference Atlas ASCT+B tables
Organ: allen brain
References: Siletti, Kimberly et al. 2022. "Transcriptomic diversity of cell types across the adult human brain." bioRxiv. https://doi.org/10.1101/2022.10.12.511898; https://doi.org/10.1101/2022.10.12.511898

Gene markers (3):
- ABC10-43608400O15.1
- EDNRA (endothelin receptor type A)
- TAC3 (tachykinin precursor 3)

Located in: cerebral cortex
